Organism: Homo sapiens
Source: Human Phenotype Ontology gene annotations

Genes with this phenotype in their diseases (1):
- AASS (aminoadipate-semialdehyde synthase): Hyperlysinemia (ORPHA:2203, occasional)

Phenotype: Neck hypertonia
Increased passive stiffness or tightness of the neck musculature.
Identifier: HP:0031867
Parent terms: is a Hypertonia
